# regulation of synaptic vesicle budding from presynaptic endocytic zone membrane

Organism: Homo sapiens
Source: Gene Ontology annotations
Aspect: biological process
Evidence codes: IEA electronic annotation

Any process that modulates the frequency, rate or extent of synaptic vesicle budding from presynaptic endocytic zone membrane.

Genes annotated directly (1):
- SLC2A4 (solute carrier family 2 member 4): involved in, IEA

Identifier: GO:0098694
Parent terms: is a regulation of organelle organization
Regulates: regulates synaptic vesicle budding from presynaptic endocytic zone membrane
